microRNA: mmu-miR-130b-5p
Species: Mus musculus
Database: DIANA-TarBase v9

Targets supported by HITS-CLIP (83):
- Ahnak (AHNAK nucleoprotein)
- Bach1 (BTB and CNC homology 1, basic leucine zipper transcription factor 1)
- Brd2 (bromodomain containing 2)
- Cdk17 (cyclin dependent kinase 17)
- Chuk (conserved helix-loop-helix ubiquitous kinase)
- Cltc (clathrin heavy chain)
- Cpeb4 (cytoplasmic polyadenylation element binding protein 4)
- Crebbp (CREB binding protein)
- Cttnbp2nl (CTTNBP2 N-terminal like)
- Dcp1a (decapping mRNA 1A)
- Dnajc13 (DnaJ heat shock protein family (Hsp40) member C13)
- Dot1l (DOT1 like histone lysine methyltransferase)
- Ecpas (Ecm29 proteasome adaptor and scaffold)
- Edrf1 (erythroid differentiation regulatory factor 1)
- Eea1 (early endosome antigen 1)
- Enc1 (ectodermal-neural cortex 1)
- Epg5 (ectopic P-granules 5 autophagy tethering factor)
- Foxj2 (forkhead box J2)
- Fth1 (ferritin heavy polypeptide 1)
- Hnrnpab (heterogeneous nuclear ribonucleoprotein A/B)
- Hsp90b1 (heat shock protein 90, beta (Grp94), member 1)
- Jarid2 (jumonji and AT-rich interaction domain containing 2)
- Kat6a (K(lysine) acetyltransferase 6A)
- Kdm7a (lysine (K)-specific demethylase 7A)
- Kif2a (kinesin family member 2A)
- Kmt2d (lysine (K)-specific methyltransferase 2D)
- Kmt2e (lysine (K)-specific methyltransferase 2E)
- Kpna4 (karyopherin subunit alpha 4)
- Lcp1 (lymphocyte cytosolic protein 1)
- Me2 (malic enzyme 2, NAD(+)-dependent, mitochondrial)
- Morc3 (microrchidia 3)
- Msn (moesin)
- Nbr1 (NBR1, autophagy cargo receptor)
- Nckap1l (NCK associated protein 1 like)
- Nipbl (NIPBL cohesin loading factor)
- Nsd3 (nuclear receptor binding SET domain protein 3)
- Nup205 (nucleoporin 205)
- Oxsr1 (oxidative-stress responsive 1)
- Pabpc1 (poly(A) binding protein, cytoplasmic 1)
- Picalm (phosphatidylinositol binding clathrin assembly protein)
- Pik3cg (phosphatidylinositol-4,5-bisphosphate 3-kinase catalytic subunit gamma)
- Pikfyve (phosphoinositide kinase, FYVE type zinc finger containing)
- Pkd2 (polycystin 2, transient receptor potential cation channel)
- Prpf40a (pre-mRNA processing factor 40A)
- Psmc3 (proteasome (prosome, macropain) 26S subunit, ATPase 3)
- Ptger4 (prostaglandin E receptor 4 (subtype EP4))
- Ptk2 (PTK2 protein tyrosine kinase 2)
- Ptk2b (PTK2 protein tyrosine kinase 2 beta)
- Pum2 (pumilio RNA-binding family member 2)
- Rab7 (RAB7, member RAS oncogene family)
- Rap2b (RAP2B, member of RAS oncogene family)
- Rbm47 (RNA binding motif protein 47)
- Reep3 (receptor accessory protein 3)
- Rps2 (ribosomal protein S2)
- Samd8 (sterile alpha motif domain containing 8)
- Sh3bp5 (SH3-domain binding protein 5 (BTK-associated))
- Slc30a9 (solute carrier family 30 (zinc transporter), member 9)
- Slc39a7 (solute carrier family 39 (zinc transporter), member 7)
- Slc3a2 (solute carrier family 3 (activators of dibasic and neutral amino acid transport), member 2)
- Slc4a7 (solute carrier family 4, sodium bicarbonate cotransporter, member 7)
- Snx2 (sorting nexin 2)
- Son (Son DNA binding protein)
- Srrm2 (serine/arginine repetitive matrix 2)
- St3gal3 (ST3 beta-galactoside alpha-2,3-sialyltransferase 3)
- Stk17b (serine/threonine kinase 17b (apoptosis-inducing))
- Stk39 (serine/threonine kinase 39)
- Thoc2 (THO complex 2)
- Tnip3 (TNFAIP3 interacting protein 3)
- Tns3 (tensin 3)
- Tor1aip2 (torsin A interacting protein 2)
- Ttc17 (tetratricopeptide repeat domain 17)
- Ubash3b (ubiquitin associated and SH3 domain containing, B)
- Usp16 (ubiquitin specific peptidase 16)
- Vps16 (VSP16 CORVET/HOPS core subunit)
- Ypel5 (yippee like 5)
- Zbed6 (zinc finger, BED type containing 6)
- Zbtb34 (zinc finger and BTB domain containing 34)
- Zeb2 (zinc finger E-box binding homeobox 2)
- Zfc3h1 (zinc finger, C3H1-type containing)
- Zfp317 (zinc finger protein 317)
- Zfp518a (zinc finger protein 518A)
- Zfp655 (zinc finger protein 655)
- Znfx1 (zinc finger, NFX1-type containing 1)

Targets supported by qCLASH (3):
- Nolc1 (nucleolar and coiled-body phosphoprotein 1)
- Ppm1g (protein phosphatase 1G (formerly 2C), magnesium-dependent, gamma isoform)
- Sez6l (seizure related 6 homolog like)
